Organism: Homo sapiens
Source: MSigDB 2026.2.Hs, Human Phenotype Ontology

Members (8):
CRLS1, RHD, THOC2, NEXN, LZTR1, NUP88, THSD1, MDFIC

Gene set: HP_FETAL_PLEURAL_EFFUSION
Fetal pleural effusion. Fetal pleural effusion is the accumulation of excess fluid in the layers of tissue (pleura) lining the lungs and wall of the chest. It may be primary, also termed hydrothorax, occurring as an isolated finding or it may be secondary, most commonly resulting from non-immune hydrops. [PMID:18280793]
Exact source: HP:0025676
